Organism: Homo sapiens
Source: miEAA, miRTarBase mature

microRNAs (46):
- hsa-miR-106b-5p
- hsa-miR-1252-3p
- hsa-miR-130b-3p
- hsa-miR-138-2-3p
- hsa-miR-17-5p
- hsa-miR-205-3p
- hsa-miR-20a-5p
- hsa-miR-20b-5p
- hsa-miR-218-5p
- hsa-miR-2278
- hsa-miR-29a-5p
- hsa-miR-3150b-3p
- hsa-miR-3173-3p
- hsa-miR-3180-5p
- hsa-miR-324-5p
- hsa-miR-329-3p
- hsa-miR-362-3p
- hsa-miR-3662
- hsa-miR-3941
- hsa-miR-3975
- hsa-miR-4434
- hsa-miR-4482-3p
- hsa-miR-4516
- hsa-miR-4639-3p
- hsa-miR-4689
- hsa-miR-4695-5p
- hsa-miR-4708-3p
- hsa-miR-4784
- hsa-miR-493-5p
- hsa-miR-519d-3p
- hsa-miR-520a-5p
- hsa-miR-525-5p
- hsa-miR-548c-3p
- hsa-miR-5689
- hsa-miR-5703
- hsa-miR-603
- hsa-miR-6746-5p
- hsa-miR-675-3p
- hsa-miR-6770-5p
- hsa-miR-6794-3p
- hsa-miR-6844
- hsa-miR-6858-5p
- hsa-miR-6891-5p
- hsa-miR-7159-3p
- hsa-miR-8485
- hsa-miR-93-5p

microRNA set: SPOPL
